Organism: Rattus norvegicus
Source: Rat Genome Database disease ontology annotations
Evidence codes: ISO sequence orthology

Genes annotated directly (1):
- G6pc3 (glucose 6 phosphatase catalytic subunit 3): ISO from CTD; ISO from OMIM; ISO from ClinVar PMID:16199547

Disease: severe congenital neutropenia 4
A severe congenital neutropenia that has material basis in homozygous or compound heterozygous mutation in the G6PC3 gene on chromosome 17q21.31.
Identifier: DOID:0112136
Synonyms: autosomal recessive severe congenital neutropenia due to G6PC3 deficiency; G6PC3-RELATED CONDITION; SCN4; severe congenital neutropenia, autosomal recessive 4; severe congenital neutropenia-pulmonary hypertension-superficial venous angiectasis syndrome
Parent terms: is a severe congenital neutropenia; is a autosomal recessive disease
Child terms with annotated genes: Dursun Syndrome (1)
